# L-ascorbic acid biosynthetic process (GO:0019853)

Organism: Mus musculus
Source: miEAA, GO Annotations indirect mature

microRNAs (1):
- mmu-miR-34b-5p
